renal hypomagnesemia 6
Rattus norvegicus, Alliance of Genome Resources disease annotations

A hypomagnesemia characterized by autosomal dominant inheritance of severely lowered serum magnesium levels without other electrolyte disturbances or abnormalities in urinary magnesium excretion that has material basis in heterozygous mutation in the CNNM2 gene on chromosome 10q24.

Identifier: DOID:0060884
Synonyms: HOMG6
Parent terms: is a primary hypomagnesemia; is a renal tubular transport disease
Evidence codes: IEA electronic annotation

Associated genes (1):
- Cnnm2 (cyclin and CBS domain divalent metal cation transport mediator 2): implicated via orthology, IEA based on CNNM2 (Hsa)
